Organism: Mus musculus
Source: Mouse Genome Informatics, Mammalian Phenotype annotations of single-gene genotypes

Genes whose perturbation gives this phenotype (3):
- Xylt1 (xylosyltransferase 1): Xylt1<npo>/Xylt1<npo> PMID:24161523
- Fgfr3 (fibroblast growth factor receptor 3): Fgfr3<tm1.1(FGFR3*)Ytc>/Fgfr3<tm1.1(FGFR3*)Ytc> PMID:28230213; Fgfr3<tm1.1(FGFR3*)Ytc>/Fgfr3<+> PMID:28230213
- Atf2 (activating transcription factor 2): Atf2<tm1Glm>/Atf2<tm1Glm> PMID:8538792

Phenotype: rhizomelic limb
the proximal portion of the limbs are dispropotionately shortened
Identifier: MP:0014288
Synonyms: decreased proximal limb length; short proximal limb
Parent terms: is a short limbs
